cuticle
Drosophila melanogaster, FlyBase phenotype annotations (phenotypic class, or the anatomical structure affected)

The outer non-living layer of the integumentary system that is secreted by the underlying epidermis.

Identifier: FBbt:00004970
Parent terms: is a acellular anatomical structure; part of integumentary system
Child terms with annotated genes: cuticular pore (2); embryonic/larval cuticle (531); puparium cuticle (8); prepupal cuticle (2); pupal cuticle (15); adult cuticle (81); cuticular specialization (686); cuticle layer (18)
Further genes annotated only to more specific terms: 944

Genes whose perturbation gives this phenotype (79):
- Acn (Acinus): Acn<9> PMID:8683095; Acn<8> PMID:8683095
- amd (alpha methyl dopa-resistant): amd<24>; amd<10>; amd<27>; 11 more
- arr (arrow): arr<L1> PMID:8653793; arr<16-1> PMID:8653793; arr<12-1> PMID:8653793; 1 more
- AsnRS (Asparaginyl-tRNA synthetase): AsnRS<ts2> (pharate adult stage) PMID:8683095
- betaTub60D (beta-Tubulin at 60D): βTub60D<Pin-Yt>
- Cdk7 (Cyclin-dependent kinase 7): Cdk7<P140S> PMID:12221129
- cno (canoe): cno<2> PMID:37535684
- db (dark body): db<L17> PMID:2118870; db<e25> PMID:2118870; db<1> PMID:2118870
- DCAF12 (DDB1 and CUL4 associated factor 12): DCAF12<Δ1> (pharate adult stage) PMID:26972874
- DCTN6-p27 (Dynactin 6, p27 subunit): DCTN6-p27<1> PMID:8683095; DCTN6-p27<5> PMID:8683095; DCTN6-p27<8> PMID:8683095
- Ddc (Dopa decarboxylase): Ddc<2> PMID:826448; Ddc<1> PMID:826448; Ddc<6> PMID:826448; 4 more
- dpp (decapentaplegic): dpp<H46> PMID:11703946
- Egfr (Epidermal growth factor receptor): Egfr<top-101> PMID:1425358
- eIF4A (eukaryotic translation initiation factor 4A): eIF4A<162-18> PMID:8455559; eIF4A<162-7> PMID:8455559; eIF4A<162-8> PMID:8455559; 1 more
- Eip93F (Ecdysone-induced protein 93F): Eip93F<Δ1> (pharate adult stage) PMID:28104670
- en (engrailed): en<54> PMID:8905296; en<4> PMID:3082519
- eve (even skipped): eve<hb.PP> PMID:1879354
- exd (extradenticle): exd<EM5> (pharate adult stage) PMID:1976570
- fcl (foreclosed): fcl<1> (dorsal) PMID:8093713; fcl<1> (dorsal) PMID:8093714
- frc (fringe connection): frc<02619> PMID:8978055
- ft (fat): ft<k07918> PMID:10842062
- ftz-f1 (ftz transcription factor 1): ftz-f1<03649> (maternal effect) PMID:8978055
- grh (grainy head): grh<NΔ447.hs> (heat sensitive) PMID:8248145
- Grip84 (Gamma-tubulin ring protein 84): Grip84<PG36> PMID:16236791
- gsb (gooseberry): gsb<01155> PMID:8978055
- HDAC1 (Histone deacetylase 1): HDAC1<04556> (maternal effect) PMID:8978055
- hep (hemipterous): hep<r75> PMID:8521475; hep<r75> (germ-line clone) PMID:8521475
- hh (hedgehog): hh<Mrtr2> PMID:8287482; hh<8> PMID:16207753; hh<21> PMID:8287482; 4 more
- hry (hairy): hry<27> PMID:2612375; hry<08247> PMID:8978055; hry<50> PMID:2612375; 2 more
- IKKepsilon (I-kappaB kinase epsilon): IKKε<1> (germline clone) PMID:16540511; IKKε<alice> (germline clone) PMID:16540511
- inv (invected): inv<12A-11> PMID:9108369
- kkv (krotzkopf verkehrt): kkv<1> PMID:16431371
- l(2)gl (lethal (2) giant larvae): l(2)gl<4> PMID:7589802; l(2)gl<4> (somatic clone) PMID:7547470
- Lim3 (Lim3): Lim3<2> PMID:8683095; Lim3<6> PMID:8683095; Lim3<4> PMID:8683095; 1 more
- lola (longitudinals lacking): lola<KO.O> (adult stage, female) PMID:29212035
- mab (malformed abdomen): mab<1> PMID:3095179; mab<2> PMID:3095179
- mam (mastermind): mam<2> (somatic clone) PMID:6443124
- mib2 (mind bomb 2): mib2<3> (pharate adult stage) PMID:8683095
- mrn (marionette): mrn<EP3605> (pharate adult stage) PMID:17339330
- N (Notch): N<264-39> (somatic clone) PMID:6443124; N<X81K1> (somatic clone) PMID:9043085; N<XK11> (ventral) PMID:8406001
- nej (nejire): nej<3> PMID:9326945
- neur (neuralized): neur<11> (somatic clone) PMID:6443124
- nkd (naked cuticle): nkd<6> PMID:3082519
- obst-A (obstructor-A): obst-A<unspecified> PMID:16325182
- pck (pickel): pck<EA97> PMID:8510653
- peb (pebbled): peb<hnt-E8> PMID:8625823
- ph-d (polyhomeotic distal): ph-d<505> (ventral) PMID:2328834; ph-d<501> PMID:2890438; ph-d<505> PMID:2328834
- PhKgamma (Phosphorylase kinase gamma): PhKγ<e32> PMID:7808409; PhKγ<e57> PMID:7808409
- Pka-C1 (Protein kinase, cAMP-dependent, catalytic subunit 1): Pka-C1<E95> PMID:9187142
- ple (pale): ple<4> PMID:3126282
- prd (paired): prd<ΔPB.hs> PMID:1679407
- Pu (Punch): Pu<rV14> PMID:3115849; Pu<rP21> PMID:3115849; Pu<rV3> PMID:3115849; 12 more
- pygo (pygopus): pygo<10> PMID:12015286
- qs (quicksilver): qs<1>
- Ser (Serrate): Ser<rev5-5> PMID:2125287
- serp (serpentine): serp<e02821> PMID:16431371
- sfl (sulfateless): sfl<03844> PMID:8978055
- sgg (shaggy): sgg<32> (ectopic, somatic clone) PMID:9428415
- sgl (sugarless): sgl<08310> PMID:8978055
- slp1 (sloppy paired 1): slp1<Δ41E> PMID:1317319; slp1<3> PMID:1317319; slp1<Δ46G> PMID:1317319; 5 more
- slp2 (sloppy paired 2): slp2<Δ34B> PMID:7926775; slp2<Δ34B> PMID:1317319
- smo (smoothened): smo<3> PMID:9187142
- so (sine oculis): so<1> (ectopic, somatic clone) PMID:16125693
- sog (short gastrulation): sog<1> PMID:3138149
- srp (serpent): srp<HO1> PMID:8625823
- Stat92E (Signal-transducer and activator of transcription protein at 92E): Stat92E<85C9> (somatic clone) PMID:17079268
- stmA (stambha A): stmA<12> (anterior, dorsal) PMID:8150294; stmA<7> (anterior, dorsal) PMID:8150294
- su(Hw) (suppressor of Hairy wing): su(Hw)<ΔC> PMID:9017397; su(Hw)<ΔB> PMID:9017397
- Su(z)2 (Suppressor of zeste 2): Su(z)2<d850.hs.Tag:MYC> PMID:9215556; Su(z)2<HR.hs.Tag:MYC> PMID:9215556
- ttv (tout-velu): ttv<00681b> PMID:8978055
- U (Upturned): U<1>; U<2>
- ush (u-shaped): ush<2> PMID:8625823
- verm (vermiform): verm<KG07819> PMID:16431371; verm<KG07819> (embryonic stage 16) PMID:16431370
- wg (wingless): wg<PE4> PMID:7705631; wg<02657> PMID:8978055; wg<PE13> PMID:7705631; 1 more
- wts (warts): wts<P8> (embryonic stage, somatic clone) PMID:7698644; wts<E11> (embryonic stage, somatic clone) PMID:7698644; wts<E1> (embryonic stage, somatic clone) PMID:7698644; 42 more
- wupA (wings up A): wupA<8384> PMID:8052239; wupA<9916> PMID:8052239; wupA<5051> PMID:8052239; 1 more
- y (yellow): y<γ1028> PMID:8536977; y<D-CTLR> PMID:1318501; y<2> PMID:8852842; 16 more
- zen (zerknullt): zen<7> PMID:6421639
- zip (zipper): zip<1> PMID:3402433; zip<2> PMID:3402433
